GO term: RNA ligase (GTP) activity
Species: Escherichia coli K-12
Database: Gene Ontology annotations
Description: Catalysis of the joining of an RNA with 3'-phosphate or 2',3'-cyclic-phosphate ends to an RNA with 5'-hydroxy ends according to either (i) a 3'-end 3'-phospho-ribonucleotide-RNA + a 5'-end dephospho-ribonucleoside-RNA + GTP = a ribonucleotidyl-ribonucleotide-RNA + diphosphate + GMP; or (ii) a 3'-end 2',3'-cyclophospho-ribonucleotide-RNA + a 5'-end dephospho-ribonucleoside-RNA + GTP + H2O = a ribonucleotidyl-ribonucleotide-RNA + diphosphate + GMP + H+.
Identifier: GO:0170057
Synonyms: 3'-phosphate/5'-hydroxy nucleic acid ligase activity
Parent terms: is a RNA ligase activity
Aspect: molecular function
Evidence codes: EXP inferred from experiment; IEA electronic annotation

Genes annotated directly (1):
- rtcB (RNA-splicing ligase): enables, EXP PMID:22045815; EXP PMID:22474365; EXP PMID:24218597; IEA
